Organism: Homo sapiens
Source: Harmonizome dataset CCLE Cell Line Gene CNV Profiles
Set type: cell line
Association: gene-cell line associations by copy number variation of gene across cell lines
Measurement: copy number variation by microarray

High copy number (145):
- CYP4F2 (cytochrome P450 family 4 subfamily F member 2)
- CIMAP2 (ciliary microtubule associated protein 2)
- CEBPD (CCAAT enhancer binding protein delta)
- PRKDC (protein kinase, DNA-activated, catalytic subunit)
- LOC100287846 (uncharacterized LOC100287846)
- BEND5 (BEN domain containing 5)
- MED26 (mediator complex subunit 26)
- POC1B (POC1 centriolar protein B)
- SPIDR (scaffold protein involved in DNA repair)
- SH3PXD2A (SH3 and PX domains 2A)
- STN1 (STN1 subunit of CST complex)
- AGBL4 (AGBL carboxypeptidase 4)
- FST (follistatin)
- CCDC50 (coiled-coil domain containing 50)
- PRSS46P (serine protease 46, pseudogene)
- TMEM108 (transmembrane protein 108)
- CLPSL1 (colipase like 1)
- PELO (pelota mRNA surveillance and ribosome rescue factor)
- MOCS2 (molybdenum cofactor synthesis 2)
- LOC257396
- NOTCH2NLA (notch 2 N-terminal like A)
- ITGA1 (integrin subunit alpha 1)
- ITGA2 (integrin subunit alpha 2)
- MIR3665 (microRNA 3665)
- ACOD1 (aconitate decarboxylase 1)
- BTF3P11 (basic transcription factor 3 pseudogene 11)
- SCEL (sciellin)
- LINC00446 (long independently transcribed non-coding RNA 446)
- SLITRK1 (SLIT and NTRK like family member 1)
- LINC00331 (long independently transcribed non-coding RNA 331)
- SLAIN1 (SLAIN family member 1)
- ASB9P1 (ankyrin repeat and SOCS box containing 9 pseudogene 1)
- RNU6-69P (RNA, U6 small nuclear 69, pseudogene)
- EDNRB (endothelin receptor type B)
- FBXL3 (F-box and leucine rich repeat protein 3)
- CLN5 (CLN5 lysosomal BMP synthase)
- KCTD12 (potassium channel tetramerization domain containing 12)
- MYCBP2-AS1 (MYCBP2 antisense RNA 1)
- POU4F1 (POU class 4 homeobox 1)
- MYCBP2 (MYC binding protein 2)
- NDFIP2-AS1 (NDFIP2 antisense RNA 1)
- RBM26-AS1 (RBM26 antisense RNA 1)
- OBI1 (ORC ubiquitin ligase 1)
- PRSS45P (serine protease 45, pseudogene)
- SLITRK6 (SLIT and NTRK like family member 6)
- RBM26 (RNA binding motif protein 26)
- LMO7DN (LMO7 downstream neighbor)
- LINC00333 (long independently transcribed non-coding RNA 333)
- RAP2A (RAP2A, member of RAS oncogene family)
- NDFIP2 (Nedd4 family interacting protein 2)
- LINC00351 (long independently transcribed non-coding RNA 351)
- SPATA6 (spermatogenesis associated 6)
- LMO7 (LIM domain 7)
- SPRY2 (sprouty RTK signaling antagonist 2)
- RNF113B (ring finger protein 113B)
- MBNL2 (muscleblind like splicing regulator 2)
- OBI1-AS1 (OBI1 antisense RNA 1)
- MIR3170 (microRNA 3170)
- PCCA-AS1 (PCCA antisense RNA 1)
- TMTC4 (transmembrane O-mannosyltransferase targeting cadherins 4)
- IPO5 (importin 5)
- LINC00359 (long independently transcribed non-coding RNA 359)
- SERHL2 (serine hydrolase like 2)
- LINC00433 (long independently transcribed non-coding RNA 433)
- GGACT (gamma-glutamylamine cyclotransferase)
- MIR2681 (microRNA 2681)
- ZIC2 (Zic family zinc finger 2)
- ZIC5 (Zic family zinc finger 5)
- MIR4705 (microRNA 4705)
- SLC15A1 (solute carrier family 15 member 1)
- STK24 (serine/threonine kinase 24)
- OXGR1 (oxoglutarate receptor 1)
- PCCA (propionyl-CoA carboxylase subunit alpha)
- GPR183 (G protein-coupled receptor 183)
- GPR18 (G protein-coupled receptor 18)
- LINC00353 (long independently transcribed non-coding RNA 353)
- SLITRK5 (SLIT and NTRK like family member 5)
- FBXO10 (F-box protein 10)
- MIR4500 (microRNA 4500)
- NALCN-AS1 (NALCN antisense RNA 1)
- GAS6-DT (GAS6 divergent transcript)
- BIVM-ERCC5 (BIVM-ERCC5 readthrough)
- ERCC5 (ERCC excision repair 5, endonuclease)
- METTL21EP (methyltransferase like 21E, pseudogene)
- POLR1E (RNA polymerase I subunit E)
- GAS6 (growth arrest specific 6)
- ITGBL1 (integrin subunit beta like 1)
- FGF14-AS2 (FGF14 antisense RNA 2)
- FGF14-IT1 (FGF14 intronic transcript 1)
- MIR4500HG (MIR4500 host gene)
- ARGLU1-DT (ARGLU1 divergent transcript)
- LINC00443 (long intergenic non-protein coding RNA 443)
- EFNB2 (ephrin B2)
- ARGLU1 (arginine and glutamate rich 1)
- TPP2 (tripeptidyl peptidase 2)
- METTL21C (methyltransferase 21C, AARS1 lysine)
- MIR4306 (microRNA 4306)
- DZIP1 (DAZ interacting zinc finger protein 1)
- DOCK9 (dedicator of cytokinesis 9)
- FKSG29 (FKSG29)
- UBAC2-AS1 (UBAC2 antisense RNA 1)
- MIR623 (microRNA 623)
- UBAC2 (UBA domain containing 2)
- CLDN10-AS1 (CLDN10 antisense RNA 1)
- ABHD13 (abhydrolase domain containing 13)
- CLDN10 (claudin 10)
- SOX1 (SRY-box transcription factor 1)
- HS6ST3 (heparan sulfate 6-O-sulfotransferase 3)
- SWINGN (SWI/SNF complex interacting GAS6 enhancer non-coding RNA)
- SLC10A2 (solute carrier family 10 member 2)
- LINC00552 (long independently transcribed non-coding RNA 552)
- GRK1 (G protein-coupled receptor kinase 1)
- TMEM255B (transmembrane protein 255B)
- GAS6-AS1 (GAS6 antisense RNA 1)
- ATP4B (ATPase H+/K+ transporting subunit beta)
- FARP1 (FERM, ARH/RhoGEF and pleckstrin domain protein 1)
- LINC00460 (long independently transcribed non-coding RNA 460)
- LINC00343 (long independently transcribed non-coding RNA 343)
- ROCK1 (Rho associated coiled-coil containing protein kinase 1)
- TEX30 (testis expressed 30)
- LRTM3 (leucine rich repeat transmembrane protein 3)
- BIVM (basic, immunoglobulin-like variable motif containing)
- POGLUT2 (protein O-glucosyltransferase 2)
- TFDP1 (transcription factor Dp-1)
- DAOA-AS1 (DAOA antisense RNA 1)
- DAOA (D-amino acid oxidase activator)
- MIR548AS (microRNA 548as)
- UGGT2 (UDP-glucose glycoprotein glucosyltransferase 2)
- MC5R (melanocortin 5 receptor)
- CHAMP1 (chromosome alignment maintaining phosphoprotein 1)
- LIG4 (DNA ligase 4)
- DNAJC3 (DnaJ heat shock protein family (Hsp40) member C3)
- CXADRP3 (CXADR pseudogene 3)
- POTEC (POTE ankyrin domain family member C)
- CLYBL (citramalyl-CoA lyase)
- GPR180 (G protein-coupled receptor 180)
- MIR4526 (microRNA 4526)
- MIMS1 (mitochondrial inner membrane structural 1)
- RNMT (RNA guanine-7 methyltransferase)
- SPACA7 (sperm acrosome associated 7)
- TEX29 (testis expressed 29)
- LINC00559 (long independently transcribed non-coding RNA 559)
- ANKRD10 (ankyrin repeat domain 10)
- PRECSIT (p53 regulated carcinoma associated Stat3 activating long intergenic non-protein coding transcript)
- ARHGEF7 (Rho guanine nucleotide exchange factor 7)

Low copy number (54):
MRPL23, ARSA, MTFMT, HDGFL2, DCAF1, EPHA1-AS1, TAP1, UBXN6, CACNA1C, FSTL5, HSPE1, HSPE1-MOB4, HSPD1, COQ10B, SF3B1, CNNM1, KIFAP3, GOT1, HLA-DQB2, XYLT1, KLK2, FKBP5, LOC285847, FAM185A, WLS,
POM121L8P, SNTG2, GNG12-AS1, SLC44A3, LINC01098, TMEM135, SHF, SYCP2L, MTSS1, FRRS1, GRID2, UGT2B15, SGCZ, SHLD2P1, FGF12, PTPRT, POTEA, CHRNA6, THAP1, MIR4469, TRIM64B, MAG, KAT6A, RNF170, FNTA,
HOOK3, DKK4, VDAC3, HGSNAT

Gene list: HUH28
A immortal human liver-derived cell line cell that has the characteristics: Human cell line derived from cholangiocellular carcinoma. TKG0438 (Deposited from Tohoku Univ.). Cell growth is slow. (Cell Line Ontology, CLO_0050855)
